microRNA set: SUMF1
Species: Homo sapiens
Database: miEAA, miRTarBase mature

microRNAs (3):
hsa-miR-106b-5p, hsa-miR-128-3p, hsa-miR-148b-3p
